# positive regulation of proton-transporting ATP synthase activity, rotational mechanism

Organism: Xenopus laevis
Source: Gene Ontology annotations
Aspect: biological process
Evidence codes: ISS sequence or structural similarity

Any process that activates or increases the frequency, rate or extent of proton-transporting ATP synthase activity, rotational mechanism.

Genes annotated directly (1):
- atpsckmt.S (ATP synthase c subunit lysine N-methyltransferase S homeolog): acts upstream of or within, ISS

Identifier: GO:1905273
Synonyms: positive regulation of H+-transporting ATP synthase activity; positive regulation of hydrogen ion translocating F-type ATPase activity; positive regulation of hydrogen ion transporting ATP synthase activity, rotational mechanism; positive regulation of hydrogen ion transporting two-sector ATPase activity; up regulation of H+-transporting ATP synthase activity; up regulation of hydrogen ion translocating F-type ATPase activity
Parent terms: is a positive regulation of ligase activity; is a positive regulation of cation channel activity
